Organism: Homo sapiens
Source: Enrichr library GlyGen Glycosylated Proteins 2022
Set type: proteins carrying a glycan
Resource: https://www.glygen.org/

Genes (10):
- ORM2 (orosomucoid 2)
- SERPINA3 (serpin family A member 3)
- HP (haptoglobin)
- KNG1 (kininogen 1)
- PON1 (paraoxonase 1)
- ORM1 (orosomucoid 1)
- FZD6 (frizzled class receptor 6)
- CP (ceruloplasmin)
- CPB2 (carboxypeptidase B2)
- TF (transferrin)

Gene set: G99679NM
